microRNA set: GO0045893 positive regulation of transcription dna dependent
Species: Rattus norvegicus
Database: miEAA, miRWalk GO mature

microRNAs (35):
- rno-miR-146a-5p
- rno-miR-29b-3p
- rno-miR-96-5p
- rno-miR-221-3p
- rno-miR-206-3p
- rno-miR-338-3p
- rno-miR-9a-5p
- rno-miR-31a-5p
- rno-miR-290
- rno-miR-499-5p
- rno-miR-383-5p
- rno-miR-190a-5p
- rno-miR-29a-3p
- rno-miR-222-3p
- rno-miR-1-3p
- rno-miR-30a-5p
- rno-miR-130a-3p
- rno-let-7a-5p
- rno-miR-145-5p
- rno-miR-27a-3p
- rno-miR-30e-5p
- rno-miR-27b-3p
- rno-miR-124-3p
- rno-miR-23b-3p
- rno-miR-133a-3p
- rno-miR-30b-5p
- rno-miR-182
- rno-miR-382-5p
- rno-miR-133b-3p
- rno-miR-30c-5p
- rno-miR-34a-5p
- rno-miR-18a-5p
- rno-miR-132-3p
- rno-miR-320-3p
- rno-miR-30d-5p
